Organism: Homo sapiens
Source: DisGeNET, all sources
Class: Anatomical Abnormality

Score 0.1 to 0.3 (40):
- KIF1A (kinesin family member 1A)
- BMPR1B (bone morphogenetic protein receptor type 1B)
- COMP (cartilage oligomeric matrix protein)
- GLE1 (GLE1 RNA export mediator)
- GUSB (glucuronidase beta)
- MYBPC1 (myosin binding protein C1)
- MYH3 (myosin heavy chain 3)
- ROR2 (ROR family WNT receptor 2)
- PEPD (peptidase D)
- PLOD1 (procollagen-lysine,2-oxoglutarate 5-dioxygenase 1)
- DPF2 (double PHD fingers 2)
- RMRP (RNA component of mitochondrial RNA processing endoribonuclease)
- SCN9A (sodium voltage-gated channel alpha subunit 9)
- SHOX (SHOX homeobox)
- SMARCA4 (SWI/SNF related BAF chromatin remodeling complex subunit ATPase 4)
- SMARCB1 (SWI/SNF related BAF chromatin remodeling complex subunit B1)
- SMARCC2 (SWI/SNF related BAF chromatin remodeling complex subunit C2)
- SMARCE1 (SWI/SNF related BAF chromatin remodeling complex subunit E1)
- SOX4 (SRY-box transcription factor 4)
- SOX11 (SRY-box transcription factor 11)
- TNNI2 (troponin I2, fast skeletal type)
- TNNT3 (troponin T3, fast skeletal type)
- TPM2 (tropomyosin 2)
- VDR (vitamin D receptor)
- GDF5 (growth differentiation factor 5)
- ARID1A (AT-rich interaction domain 1A)
- CCN6 (cellular communication network factor 6)
- TMEM94 (transmembrane protein 94)
- WASHC5 (WASH complex subunit 5)
- CCDC22 (CCC complex scaffolding subunit CCDC22)
- RETREG1 (reticulophagy regulator 1)
- ERGIC1 (endoplasmic reticulum-golgi intermediate compartment 1)
- ARID1B (AT-rich interaction domain 1B)
- NXN (nucleoredoxin)
- WNK1 (WNK lysine deficient protein kinase 1)
- PHF6 (PHD finger protein 6)
- VPS13B (vacuolar protein sorting 13 homolog B)
- ARX (aristaless related homeobox)
- ARID2 (AT-rich interaction domain 2)
- NALCN (sodium leak channel, non-selective)

Disease: Abnormality of the hip bone
UMLS: C4021735
